Gene set: PMM1
Species: Homo sapiens
Database: Harmonizome dataset Pathway Commons Protein-Protein Interactions
Description: phosphomannomutase 1. Phosphomannomutase catalyzes the conversion between D-mannose 6-phosphate and D-mannose 1-phosphate which is a substrate for GDP-mannose synthesis. GDP-mannose is used for synthesis of dolichol-phosphate-mannose, which is essential for N-linked glycosylation and thus the secretion of several glycoproteins as well as for the synthesis of glycosyl-phosphatidyl-inositol (GPI) anchored proteins. [provided by RefSeq, Jul 2008] (NCBI Entrez Gene Database, 5372)
Link: http://www.ncbi.nlm.nih.gov/gene/5372
Set type: interacting protein
Association: protein-protein associations from low-throughput or high-throughput protein-protein interaction data
Measurement: association by data aggregation

Genes (123):
HADHA, NAT10, RAB6A, IMPA1, DHX33, MYO6, LBR, CEBPZ, DDX41, MYO1C, HSPA9, PARP1, SHOC2, ADGRF5, MYBBP1A, NOLC1, EEF1A1, EFTUD2, RAB13, ZC3H11A, TFRC, NOTCH3, L3MBTL3, STT3A, ITGB1,
SLC25A3, RPS3, TRIM23, KRT14, SFMBT1, RB1, TRIM28, GTPBP2, WRN, ATP2A2, RHOT2, ACADS, NUMA1, XRCC5, RCHY1, HNRNPU, SLC2A1, E2F3, DHX9, ATAD3A, LRPPRC, DDX21, MSH2, RBSN, RPS27L,
KDM1A, NUCLEOLIN, LMNA, SLC25A10, CTNNB1, INTS3, SEC61A1, ENOX2, HSPA6, TCERG1, CPT1A, GPAM, HELLS, INTS5, KAT2A, SLC25A5, TMEM33, AFG3L2, CACNA1A, SLC25A4, KRT9, PCLO, DHCR7, NUP93, DDB1,
ALB, PGAP1, NUP98, SUN2, TRRAP, XRCC6, NOC2L, CLASP1, NCAPG, MSH6, HLTF, MATR3, SCD, IMMT, NUP205, SLC16A3, SP1, AGPAT5, ZNF148, ATP1A1, RHOT1, SMARCA1, NDUFS1, UBC, SLC27A4,
UBA52, NPLOC4, MYO1B, DOCK8, AHCTF1, RFC1, KRT1, CTNNA1, HSPA5, GPD2, AKAP8, TCF7L2, POLG, TECR, ALPI, SLC25A6, SMPD4, PRKDC, CCDC9, ZBED4, INTS6, TNXB, ZNF300
